# SAM complex

Organism: Homo sapiens
Source: Gene Ontology annotations
Aspect: cellular component
Evidence codes: HDA high-throughput direct assay; IBA biological aspect of ancestor; IEA electronic annotation; IMP mutant phenotype; IPI physical interaction

A large complex of the mitochondrial outer membrane that mediates sorting of some imported proteins to the outer membrane and their assembly in the membrane; functions after import of incoming proteins by the mitochondrial outer membrane translocase complex.

Genes annotated directly (12):
- APOOL (apolipoprotein O like): part of, HDA PMID:26477565
- SAMM50 (SAMM50 sorting and assembly machinery component): part of, IMP PMID:15644312; IPI PMID:17510655; HDA PMID:26477565; IBA
- CHCHD6 (coiled-coil-helix-coiled-coil-helix domain containing 6): part of, HDA PMID:26477565
- MICOS13 (mitochondrial contact site and cristae organizing system subunit 13): part of, HDA PMID:26477565
- MICOS10 (mitochondrial contact site and cristae organizing system subunit 10): part of, HDA PMID:26477565
- MTX2 (metaxin 2): part of, IPI PMID:17510655; HDA PMID:26477565; IEA; IBA
- IMMT (inner membrane mitochondrial protein): part of, HDA PMID:26477565
- HSPA9 (heat shock protein family A (Hsp70) member 9): part of, HDA PMID:26477565
- MTX3 (metaxin 3): part of, HDA PMID:26477565; IEA; IBA
- APOO (apolipoprotein O): part of, HDA PMID:26477565
- CHCHD3 (coiled-coil-helix-coiled-coil-helix domain containing 3): part of, HDA PMID:26477565
- MTX1 (metaxin 1): part of, IPI PMID:17510655; HDA PMID:26477565; IEA; IBA

Identifier: GO:0001401
Synonyms: mitochondrial sorting and assembly machinery complex; TOB complex
Parent terms: is a mitochondrial outer membrane translocase complex
